BCL6 (BCL6 transcription repressor)
Homo sapiens, ChEA3 tissue library, lung

Content: genes co-expressed with the factor in samples of this tissue

Co-expressed genes (300):
PELI1, NFKBIZ, CSRNP1, BTG2, CSF3R, KDM6B, ZFP36, CSF2RB, MXD1, PTPRE, LIMK2, PPP1R15A, TRIB1, IL6R, ETS2, NFAM1, WAS, SOCS3, RP11-779O18.2, ITGAX, SUSD6, HCAR2, PPP1R15B, TP53INP2, RP1-229K20.5,
TMEM88, C5AR1, NAMPT, PER1, CYB5D1, MAFB, CLEC7A, IQSEC1, NR4A3, MCL1, IL4R, FOSL2, OSM, MMP25, GLT1D1, AQP9, CXCL8, NR4A1, RGS2, PLXNC1, RALGDS, KLF4, SGK1, ACSL1, ICAM4,
IVNS1ABP, VNN2, JOSD1, RNF19B, ARRB2, PTGS2, C9orf72, MTCYBP23, MYO1F, LRRC4, JUNB, CXCR1, FMNL1, NCF2, ATF3, RP11-925D8.3, MTND5P32, MNDA, JUN, FOS, FCGR3B, STAT3, RUBCNL, GLUL, LILRB3,
NBEAL2, SPI1, DYSF, FPR1, FOSB, SLC9A8, OR52K3P, ARAP1, SEMA4A, MYBPC3, RASSF2, SAT1, LILRB2, PROK2, ZC3H12A, TLR4, MYLIP, SLC19A2, STEAP4, EGR3, ICAM1, TULP2, HBEGF, PIGA, HCAR3,
PGS1, SLC25A25, ARHGAP27, GAB2, FAM20A, SSH2, CXCR2, BCL3, TREML4, RP11-206L10.2, TNFRSF10C, BCL2A1, FAM157A, PFKFB3, DDX3Y, TNFRSF14, RAPGEF1, NFKBID, TREM1, ITGAM, NCF4, GTPBP1, CLEC4D, TLE3, DUSP1,
TYMP, TMCC3, CYTH1, STAT6, PHOSPHO1, NXF1, MAP3K8, ZFP36L1, IL1R1, CCDC88B, B3GNT5, TMPRSS2, ADAMTSL4, EGR1, CRY2, HK3, CIMAP1B, LCP2, DENND3, FCGR2C, ADGRE3, OTUD1, PHACTR1, RARA, KLF9,
PLCB2, PLK3, RIPK1, BHLHE40, SGMS2, CEBPD, CTSS, RHOB, CFP, PREX1, CBX7, RNF149, STIMATE-MUSTN1, C11orf96, ADGRG3, MGAM, FPR2, MTMR3, TREML5P, HAL, SLC12A6, UBL3, CD83, TLR8, N4BP1,
AC008984.7, ARL5B, NFIL3, LRIG1, C5orf58, ZMYND15, KLHL15, TTC21A, FOXO4, HRH2, ATG16L2, RASGRP4, LMTK1, ATXN7, SLC43A2, NDEL1, THEMIS2, FGL2, MTND3P12, APOBR, GK, FCGR1BP, TLR2, CLEC4E, EGR2,
LIPN, HECA, RP11-12A2.1, IQCN, SDC4, RP13-104F24.1, MAP3K3, DNAJA4, CEACAM4, SAMSN1, NR4A2, GARIN4, RAB11FIP1, NFE2L2, SPATA13, CDH23, TOB2, LONRF1, LYN, CHST15, NOTCH1, CHKB, RP4-669L17.8, DUOX1, SELL,
LRG1, ASPRV1, NCOA7, MPEG1, IRAK3, HIPK1, HIPK3, KLF6, ZCCHC2, CEACAM3, GMIP, CACNA2D2, ALG1L13P, RFX2, STX16-NPEPL1, SLC11A1, TPPP, CR1, RP11-398A8.1, C17orf107, JMJD7-PLA2G4B, AGR3, ATG2A, TOM1, ZMAT1,
TSPOAP1, FHIP1B, SERPINB1, TLR1, LARP1BP2, GAS7, RP11-456P18.2, IL1RN, GEM, TAPT1, RPS18P1, NEDD9, KNDC1, ZFAND5, MEFV, CYP4X1, SLC25A28, RBMS1P1, ST6GALNAC2, CYP2B7P, BRD2, SLC22A15, PIK3R5, STX3, FEM1C,
TTLL3, FAM53C, FCAR, S100A8, CYTH4, STAT5B, ITPKC, SACK1E, RNF145, SWT1, KDM7A, ATP2C2, USP54, CCDC69, RCBTB2P1, PARVG, SLC15A3, RP11-34P13.15, ABCA3, CLK1, GCA, RP5-966M1.6, PLEKHM1P1, ADCY7, WSB1
